miRTarBase 2017
Organism: Mus musculus
Source: Enrichr
Each entry lists experimentally supported targets of a microRNA.

mmu-miR-342-5p: Slc10a5, Alkbh5, Tspan18, Akt1, Fbxl17, Csnk1g1, Rab6b, Gfap
mmu-miR-28a-5p: Elovl1, Prlr, Gjc3, Pdpk1, Srsf1, Pi15, Rasal2, Nav2
mmu-miR-217-5p: Trpm3, Mtf2, Timp3, Eif2ak3, Pten, Sirt1, Zbtb41
mmu-miR-432: Ddx19b, Celf3, Mrpl19, Zbtb44, C17ORF100, Siglece, Cdc42bpa, Gldn
mmu-miR-540-3p: ZNF442, Ccnd2, Luzp2, Lars2, Six4, CXORF21, Tjp3
mmu-miR-135b-5p: Nppc, Mbd4, Scd1, Adamts14, Aoc3, Il1r1, Nup133, Cep170
mmu-miR-669o-5p: Galnt13, Gnal, Klhl7, Liph, Rnf152, Zscan29, Ghdc
mmu-miR-704: Prps2, Magt1, C8ORF44-SGK3, Thada, Atm, Aptx
mmu-miR-3086-5p: Vezt, Bri3bp, Gpr35, Sfmbt2, Thsd7a, Fmo5, Bach2
mmu-miR-1967: Npat, Xkr8, Scfd2, Stx17, Slc11a2, Cep72, Cdr2l, Il27ra
mmu-miR-219-3p: Nceh1, Hhex, Onecut2, Kdm7a, Rbm44, Pms2
mmu-miR-300-3p: Mef2a, Mbnl2, Pnma2, Ccdc127, Rab9b, Zfp354a
mmu-miR-27a-5p: Creb1, Ppara, Zc3h12a, Lypd1, Prdm16, Foxo1
mmu-miR-133b-3p: Ptbp2, Acer1, Gdf3, ZNF778, Foxl2, Pitx3, Tnrc6b
mmu-miR-505-3p: Tmem151b, Srsf1, Gxylt1, Ciao2a, Fbxl16, Mmachc, Trim67, Vmp1
mmu-miR-29b-1-5p: Col1a2, Sox4, Pdgfrb, Acta2, Arg1, Akt1, Fn1, Gli1
mmu-miR-5099: Nom1, Ecm2, Stx17, Phactr2, Lifr, Ooep
mmu-miR-1956: Fndc7, Akna, Slc41a3, Trappc13, Zbtb10, Tmem167, Zfp354a
mmu-miR-6951-3p: Lfng, Prpf38b, Mcm10, Atg10, Brd7, Ahdc1
mmu-miR-3089-3p: Trpm3, ZNF23, Plxnb1, Chml, Sorcs3, Slc17a5
mmu-miR-1b-3p: Dclre1c, Col4a1, Bean1, Mcmdc2, Ddit4l, Phf14, Slc6a2
mmu-miR-7a-2-3p: Cplx1, Basp1, Wipf2, Prkcb, Zdhhc9, Pfn2, Snca
mmu-miR-3061-3p: Dpysl2, ZNF282, Sub1, Pi15, Mllt1, Lmo7, Hycc2, TP63
mmu-miR-3101-5p: Tfap2b, Edaradd, Frmpd4, Zfand5, Mtf2, Lrrc40, Mpv17, Mrgpre
mmu-miR-5128: Gjc3, Eif2ak2, Gpc4, Stc1, Rbm4b, Raph1, Tspan13, Rpp14
mmu-miR-99b-5p: Asxl2, Comp, Slc35d2, Grik3, Mtor, Mfge8
mmu-miR-680: Vcan, Ctnnb1, Cldn19, Rnase4, H3c3, Slc17a5
mmu-miR-215-5p: Zeb2, Ctnnbip1, Grb14, Reep3, Lyrm9, Fndc3b, Myo9a, H1f3
mmu-miR-5108: Morf4l1, Slc15a1, Tdrd1, Arf3, Tnfrsf13c, Cd22
mmu-miR-763: Tmem278, Kcnt1, Slc10a1, Rad18, Rdh16, Bpnt1, Xtbd1
mmu-miR-2183: Ddx6, Tshz3, Dcx, Sp9, Braf, Arhgef3, Smad9, Iffo2
mmu-miR-299a-3p: Irgq, Ttc32, Pctp, Ankrd40, Pgm2l1, Syt7
mmu-miR-695: Tbl1xr1, Crispld2, Prrx1, Tmem239, ACSM2A, Larp4, Ifnar1
mmu-miR-365-3p: Mfsd6, Cpd, Pten, Vldlr, Kcnh2, Pramel12
mmu-miR-296-5p: Grk1, Prlr, Tmed9, Nanog, Slc7a1, ZNF567, Atpaf2
mmu-miR-193a-3p: Tmem245, Ifngr2, Ubxn2a, Dph3, Kif15, Gla, Metap2, Mrpl45
mmu-miR-146a-3p: Camk2d, Tgif1, Notch1, Erbb4, Traf6, Irak1, Tmem196
mmu-miR-615-5p: Lin28a, Coq3, Cdkn2a, Mbp, Igf2, Msx2, Hoxa7
mmu-miR-874-3p: Hexim1, Ppp1r3d, Pdpk1, Lars2, Cass4, Cmklr1, Pak6, Bace1
mmu-miR-3965: Ino80d, Gid4, Dsg1a, Pi15, E2f5, Vps26a, Bmp15, Ism1
